negative regulation of Fc-gamma receptor signaling pathway involved in phagocytosis (GO:1905450)
Rattus norvegicus, miEAA, GO Annotations indirect mature

microRNAs (9):
- rno-miR-132-3p
- rno-miR-144-3p
- rno-miR-21-3p
- rno-miR-21-5p
- rno-miR-212-3p
- rno-miR-216a-5p
- rno-miR-26a-5p
- rno-miR-26b-5p
- rno-miR-351-5p
